Organism: Saccharomyces cerevisiae S288C
Source: Gene Ontology annotations
Aspect: biological process
Evidence codes: IBA biological aspect of ancestor; IEA electronic annotation; IMP mutant phenotype

Genes annotated directly (3):
- BIK1 (Bik1p): involved in, IMP PMID:35235370
- IPL1 (aurora kinase): involved in, IEA
- TOP2 (DNA topoisomerase 2): involved in, IBA

Further genes annotated to more specific terms (77):
- ADY3 (Ady3p)
- ASE1 (Ase1p)
- ASK1 (Ask1p)
- BIR1 (survivin)
- BRN1 (condensin subunit BRN1)
- BUB1 (protein kinase BUB1)
- CBF2 (Cbf2p)
- CDC28 (cyclin-dependent serine/threonine-protein kinase CDC28)
- CDC48 (AAA family ATPase CDC48)
- CIK1 (Cik1p)
- CIN8 (kinesin motor protein CIN8)
- CSE4 (centromeric DNA-binding histone H3-like protein CSE4)
- CSM1 (Csm1p)
- DAD1 (Dad1p)
- DAD2 (Dad2p)
- DAD3 (Dad3p)
- DAD4 (Dad4p)
- DAM1 (Dam1p)
- DSL1 (Dsl1p)
- DUO1 (Duo1p)
- DYN1 (dynein heavy chain)
- ECO1 (Eco1p)
- ESP1 (separase)
- FIN1 (Fin1p)
- HHT1 (histone H3)
- HHT2 (histone H3)
- HSK3 (Hsk3p)
- IML3 (Iml3p)
- IRC15 (Irc15p)
- KAR3 (Kar3p)
- KIP1 (Kip1p)
- KIP3 (tubulin-dependent ATPase KIP3)
- MAD1 (coiled-coil domain-containing protein MAD1)
- MCD1 (kleisin alpha)
- MCK1 (serine/threonine/tyrosine protein kinase MCK1)
- MIF2 (Mif2p)
- MMS22 (Mms22p)
- MND2 (Mnd2p)
- MPS1 (serine/threonine/tyrosine protein kinase MPS1)
- MTW1 (MIND complex subunit MTW1)
- NBL1 (borealin)
- NDC80 (kinetochore-associated Ndc80 complex subunit NDC80)
- NSL1 (MIND complex subunit NSL1)
- NUD1 (Nud1p)
- NUF2 (kinetochore-associated Ndc80 complex subunit NUF2)
- PDS1 (securin)
- PDS5
- RDH54 (DNA-dependent ATPase RDH54)
- RTS1 (protein phosphatase 2A regulatory subunit RTS1)
- SCC2 (cohesin-loading factor complex subunit SCC2)
- SCC4 (cohesin-loading factor complex subunit SCC4)
- SGO1 (Sgo1p)
- SGS1 (ATP-dependent DNA helicase SGS1)
- SHE1 (She1p)
- SHP1 (protein phosphatase regulator SHP1)
- SLI15 (Sli15p)
- SMC1 (cohesin subunit SMC1)
- SMC2 (condensin subunit SMC2)
- SMC4 (condensin subunit SMC4)
- SPC105 (kinetochore-microtubule binding complex subunit SPC105)
- SPC110 (Spc110p)
- SPC19 (Spc19p)
- SPC24 (kinetochore-associated Ndc80 complex subunit SPC24)
- SPC34 (Spc34p)
- SRC1 (Src1p)
- STU1 (Stu1p)
- STU2 (Stu2p)
- TOP1 (DNA topoisomerase 1)
- TUB1 (alpha-tubulin TUB1)
- TUB2 (beta-tubulin)
- TUB3 (alpha-tubulin TUB3)
- TUB4 (gamma-tubulin)
- TVP38 (Tvp38p)
- UBC9 (E2 SUMO-conjugating protein UBC9)
- YCG1 (condensin subunit YCG1)
- YCS4 (condensin subunit YCS4)
- YHS7 (mRNP network protein YHS7)

GO term: sister chromatid segregation
The cell cycle process in which sister chromatids are organized and then physically separated and apportioned to two or more sets.
Identifier: GO:0000819
Parent terms: is a chromosome organization; is a nuclear chromosome segregation
Child terms with annotated genes: mitotic sister chromatid segregation (67); sister chromatid biorientation (25); meiotic sister chromatid segregation (9)
